# positive regulation of platelet-derived growth factor production

Organism: Mus musculus
Source: Gene Ontology annotations
Aspect: biological process
Evidence codes: IEA electronic annotation; ISO sequence orthology

Any process that increases the rate, frequency, or extent of the appearance of any platelet-derived growth factor due to biosynthesis or secretion following a cellular stimulus, resulting in an increase in its intracellular or extracellular levels.

Genes annotated directly (2):
- Serpinb7 (serine (or cysteine) peptidase inhibitor, clade B, member 7): involved in, ISO; IEA
- Ptgs2 (prostaglandin-endoperoxide synthase 2): involved in, ISO

Identifier: GO:0090362
Parent terms: is a positive regulation of cytokine production; is a regulation of platelet-derived growth factor production
Regulates: positively regulates platelet-derived growth factor production
